# negative regulation of ERK1 and ERK2 cascade

Organism: Canis lupus familiaris
Source: Gene Ontology annotations
Aspect: biological process
Evidence codes: IBA biological aspect of ancestor; IEA electronic annotation

Any process that stops, prevents, or reduces the frequency, rate or extent of signal transduction mediated by the ERK1 and ERK2 cascade.

Genes annotated directly: involved in, IEA (23):
ATF3 C3orf33 DLG1 DUSP10 DUSP26 EMILIN1 EPHA4 EPHB2 EZR FBLN1 GBP1 GPER1 ITGB1BP1 NHERF1 NLRP6 PHB1 PIN1 PSCA PTPRC RANBP9 SMAD4 TLR4 TNIP1

Genes annotated directly: involved in, IBA (5):
SPRED3, SPRY1, SPRY2, SPRY3, SPRY4

Genes annotated directly: involved in, IBA; IEA (6):
DUSP6 SPRED2 PTPN1 SPRED1 DUSP3 PTPN2

Identifier: GO:0070373
Synonyms: down regulation of ERK1 and ERK2 cascade; down-regulation of ERK1 and ERK2 cascade; downregulation of ERK1 and ERK2 cascade; negative regulation of ERK1 and ERK2 signaling pathway; negative regulation of ERK1 and ERK2 signalling pathway; negative regulation of ERK1/2 cascade
Parent terms: is a negative regulation of MAPK cascade; is a regulation of ERK1 and ERK2 cascade
Regulates: negatively regulates ERK1 and ERK2 cascade
